Organism: Homo sapiens
Source: Human Phenotype Ontology gene annotations

Genes with this phenotype in their diseases (1):
- NOG (noggin): multiple synostoses syndrome 1 (OMIM:186500, 2/5)

Phenotype: Proximal fourth finger symphalangism
Fusion of the proximal and middle phalanges of the 4th finger.
Identifier: HP:0009477
Synonyms: Fused innermost and middle bone of fourth finger
Parent terms: is a Fourth finger symphalangism; is a Proximal finger symphalangism
